# histone acetyltransferase complex (GO:0000123)

Organism: Caenorhabditis elegans
Source: WormEnrichr library GO Cellular Component AutoRIF Predicted zscore
Set type: genes predicted for the term from their co-expression with genes already linked to it

Genes (200):
adr-1, afd-1, ain-2, alg-2, ama-1, ani-1, apc-1, apc-17, apr-1, asd-1, aspm-1, athp-2, atm-1, attf-2, bath-9, baz-2, bet-2, bltp-2, bmk-1, brf-1, C01G6.3, C06E1.1, C35E7.5, C50F2.2, C52B9.8,
capg-1, cbp-1, ccar-1, ccep-97, ccr-4, cdc-14, cdc-25.2, cdc-5L, cdh-4, cdl-1, cdt-1, cec-5, cec-8, ced-4, ced-9, chd-1, chd-3, chd-7, chdp-1, cht-1, citk-1, citk-2, clsp-1, cnt-2, coh-1,
csk-1, ctr-9, cyk-4, dcr-1, dnc-1, dpy-21, dpy-22, dpy-26, dpy-27, dpy-28, E02D9.1, edc-4, EEED8.15, efl-1, egl-27, ekl-4, emb-5, epc-1, epg-7, evl-14, F12F6.1, F31A3.5, F33E2.5, F44F1.6, F53H1.4,
F54B3.1, F54D5.5, F59E12.9, fbxc-51, fcd-2, gcn-2, gei-4, gei-6, gon-4, hcp-6, hel-1, him-1, hlh-2, hmp-1, hmr-1, hrpa-1, hrpr-1, hrpu-1, htz-1, icp-1, inx-3, isw-1, jhdm-1, jmjd-2, kle-2,
knl-2, let-418, let-502, let-526, let-711, lex-1, lin-13, lin-15B, lin-35, lin-38, lin-65, lin-66, lsy-12, mab-20, mbk-2, mcd-1, mcm-7, mel-11, mel-28, mep-1, mes-3, mes-4, met-1, mig-14, mig-38,
mix-1, mtm-3, nono-1, npp-21, npp-3, npp-8, nrd-1, nrde-3, pbrm-1, pcmd-1, phf-10, pig-1, pis-1, pola-1, pole-1, pop-1, ppm-1.D, pqe-1, pqn-21, pqn-59, pqn-80, prp-8, rad-54.L2, rbr-2, rgr-1,
rha-1, rig-4, sam-10, scc-1, scc-3, sdc-1, set-16, set-2, set-25, sftb-1, smc-3, smc-4, smgl-2, smk-1, smrd-1, snpc-4, snrp-200, sop-3, spat-3, spdl-1, spr-5, spt-5, sur-2, swsn-1, swsn-4,
swsn-7, sys-1, T05H10.4, T09B4.5, T26C12.3, taf-1, taf-2, taf-3, tam-1, thoc-2, top-1, top-2, tres-1, trr-1, ubc-3, ubr-5, unc-40, unc-84, wnk-1, xnp-1, xpo-1, Y42H9AR.4, Y79H2A.3, zen-4, ZK1053.4
